Disease: autosomal recessive nonsyndromic deafness 35
Species: Xenopus tropicalis
Database: Alliance of Genome Resources disease annotations
Description: An autosomal recessive nonsyndromic deafness that is characterized severe to profound hearing loss and has material basis in mutation in the ESRRB gene on chromosome 14q24.
Identifier: DOID:0110493
Synonyms: autosomal recessive deafness 35; AUTOSOMAL RECESSIVE NONSYNDROMIC HEARING LOSS 35; DFNB35; ESRRB-RELATED CONDITION; ESRRB-RELATED DISORDERS
Parent terms: is a autosomal recessive nonsyndromic deafness
Evidence codes: IEA electronic annotation

Associated genes (1):
- esrrb (estrogen related receptor beta): implicated via orthology, IEA based on ESRRB (Hsa)
